microRNA set: stress granule disassembly (GO:0035617)
Species: Homo sapiens
Database: miEAA, GO Annotations indirect mature

microRNAs (193):
hsa-miR-222-3p, hsa-miR-6862-5p, hsa-miR-142-3p, hsa-miR-30a-5p, hsa-miR-3927-3p, hsa-miR-449c-5p, hsa-miR-3185, hsa-let-7e-5p, hsa-miR-7161-5p, hsa-miR-4793-3p, hsa-miR-215-5p, hsa-miR-1827, hsa-miR-4696, hsa-miR-4670-3p, hsa-miR-6771-3p, hsa-miR-664b-3p, hsa-miR-6124, hsa-miR-92a-3p, hsa-miR-4635, hsa-miR-34a-5p, hsa-miR-508-5p, hsa-miR-9-5p, hsa-miR-30e-5p, hsa-miR-1228-3p, hsa-miR-542-3p,
hsa-miR-4425, hsa-let-7c-5p, hsa-miR-661, hsa-miR-187-5p, hsa-miR-15a-5p, hsa-miR-5684, hsa-miR-100-5p, hsa-miR-548v, hsa-miR-4504, hsa-miR-3138, hsa-miR-25-3p, hsa-miR-7160-3p, hsa-let-7i-5p, hsa-let-7b-5p, hsa-miR-5694, hsa-miR-6720-5p, hsa-miR-936, hsa-miR-27a-3p, hsa-miR-935, hsa-miR-3916, hsa-miR-4780, hsa-miR-3926, hsa-miR-19b-1-5p, hsa-miR-489-3p, hsa-miR-2053,
hsa-miR-18b-5p, hsa-miR-203a-3p, hsa-miR-363-3p, hsa-miR-182-5p, hsa-miR-4768-3p, hsa-miR-202-3p, hsa-miR-103a-3p, hsa-miR-3646, hsa-miR-367-3p, hsa-miR-5196-5p, hsa-miR-892a, hsa-miR-548au-3p, hsa-miR-2054, hsa-miR-6894-5p, hsa-miR-3675-3p, hsa-miR-3605-5p, hsa-miR-6885-3p, hsa-miR-4310, hsa-miR-19b-2-5p, hsa-miR-361-5p, hsa-miR-4800-5p, hsa-miR-1296-5p, hsa-miR-186-5p, hsa-miR-449a, hsa-miR-3147,
hsa-miR-4685-3p, hsa-miR-383-5p, hsa-miR-92b-3p, hsa-miR-4642, hsa-miR-1-3p, hsa-miR-4253, hsa-miR-548av-3p, hsa-miR-7114-5p, hsa-miR-6501-3p, hsa-miR-197-3p, hsa-miR-450a-1-3p, hsa-miR-6859-5p, hsa-miR-6073, hsa-miR-646, hsa-miR-556-5p, hsa-miR-30d-5p, hsa-miR-4325, hsa-miR-641, hsa-miR-4524a-5p, hsa-miR-4709-3p, hsa-miR-655-3p, hsa-miR-4468, hsa-miR-3617-5p, hsa-miR-4432, hsa-miR-449b-5p,
hsa-miR-4318, hsa-miR-32-5p, hsa-miR-3133, hsa-miR-30b-5p, hsa-miR-374c-5p, hsa-miR-4458, hsa-miR-4500, hsa-miR-7157-5p, hsa-miR-548u, hsa-miR-1301-3p, hsa-miR-6828-5p, hsa-miR-410-3p, hsa-let-7g-5p, hsa-miR-633, hsa-miR-6780b-3p, hsa-miR-939-3p, hsa-miR-513a-5p, hsa-miR-6512-3p, hsa-miR-196a-5p, hsa-miR-296-3p, hsa-miR-4252, hsa-miR-6849-3p, hsa-miR-7703, hsa-let-7d-5p, hsa-miR-1271-5p,
hsa-miR-424-5p, hsa-miR-451b, hsa-miR-6895-5p, hsa-miR-4512, hsa-miR-15b-5p, hsa-miR-3125, hsa-miR-16-5p, hsa-miR-4255, hsa-miR-125a-5p, hsa-miR-1251-3p, hsa-miR-3190-5p, hsa-miR-520f-5p, hsa-miR-98-5p, hsa-miR-216a-3p, hsa-miR-3714, hsa-miR-497-5p, hsa-miR-7852-3p, hsa-miR-605-3p, hsa-miR-4524b-5p, hsa-miR-1252-3p, hsa-miR-623, hsa-miR-2682-5p, hsa-miR-6838-5p, hsa-miR-3681-3p, hsa-miR-648,
hsa-miR-4747-5p, hsa-miR-2052, hsa-miR-548g-3p, hsa-miR-5680, hsa-miR-4486, hsa-miR-192-5p, hsa-miR-1288-5p, hsa-miR-30c-5p, hsa-miR-34c-5p, hsa-miR-922, hsa-miR-4282, hsa-miR-32-3p, hsa-miR-4772-5p, hsa-miR-7-5p, hsa-miR-3121-3p, hsa-miR-96-5p, hsa-let-7f-5p, hsa-miR-27b-3p, hsa-miR-3622b-5p, hsa-miR-4433a-3p, hsa-miR-4649-5p, hsa-miR-122b-5p, hsa-miR-361-3p, hsa-miR-195-5p, hsa-miR-34b-5p,
hsa-miR-4735-3p, hsa-miR-19a-5p, hsa-miR-128-3p, hsa-miR-5197-3p, hsa-miR-4496, hsa-miR-503-5p, hsa-miR-766-3p, hsa-miR-26b-5p, hsa-miR-2392, hsa-miR-18a-5p, hsa-miR-3945, hsa-miR-221-3p, hsa-miR-579-3p, hsa-miR-548s, hsa-let-7a-5p, hsa-miR-6729-5p, hsa-miR-4287, hsa-miR-6831-5p
